Organism: Caenorhabditis elegans
Source: Gene Ontology annotations
Aspect: biological process
Evidence codes: IBA biological aspect of ancestor

Genes annotated directly (3):
- K08E4.2 (Glycolipid transfer protein domain-containing protein): involved in, IBA
- tag-296 (Glycolipid transfer protein domain-containing protein): involved in, IBA
- Y82E9BR.14 (Glycolipid transfer protein domain-containing protein): involved in, IBA

Further genes annotated to more specific terms (1):
cert-1

GO term: ceramide transport
The directed movement of ceramides into, out of or within a cell, or between cells, by means of some agent such as a transporter or pore. Ceramides are a class of lipid composed of sphingosine linked to a fatty acid.
Identifier: GO:0035627
Parent terms: is a lipid transport; is a nitrogen compound transport
Child terms with annotated genes: ER to Golgi ceramide transport (1); ceramide 1-phosphate transport (3)
